Organism: Danio rerio
Source: ZFIN single-gene phenotypes, by affected structure or process
Aspect: biological process

Genes whose perturbation gives this phenotype (5):
- otx5 (orthodenticle homolog 5): (process quality) WT + MO1-otx5 ZDB-PUB-080707-7
- clocka (clock circadian regulator a): (process quality) AB + MO1-clocka ZDB-PUB-130402-4; (rhythm quality) AB + MO1-clocka ZDB-PUB-130402-4
- per3 (period circadian clock 3): (process quality) WT + MO1-per3 ZDB-PUB-080707-7
- exorh (extra-ocular rhodopsin): (process quality) WT + MO1-exorh ZDB-PUB-080707-7; (process quality) ja1Tg + MO2-exorh ZDB-PUB-080707-7
- per2 (period circadian clock 2): (disrupted) per2<sus002/sus002> ZDB-PUB-150324-1; (disrupted) WT + MO1-per2 ZDB-PUB-050510-5

Phenotype: circadian regulation of gene expression
Any process that modulates the frequency, rate or extent of gene expression such that an expression pattern recurs with a regularity of approximately 24 hours.
Identifier: GO:0032922
Parent terms: is a circadian rhythm; is a regulation of gene expression
